Gene list: G56284ZY
Species: Homo sapiens
Database: Enrichr library GlyGen Glycosylated Proteins 2022
Set type: proteins carrying a glycan
Resource: https://www.glygen.org/

Genes (16):
- PROC (protein C, inactivator of coagulation factors Va and VIIIa)
- MMP1 (matrix metallopeptidase 1)
- OLFML3 (olfactomedin like 3)
- FMOD (fibromodulin)
- PTGDS (prostaglandin D2 synthase)
- HPX (hemopexin)
- PIGR (polymeric immunoglobulin receptor)
- PIP (prolactin induced protein)
- F2 (coagulation factor II, thrombin)
- TIMP1 (TIMP metallopeptidase inhibitor 1)
- LAMP1 (lysosome associated membrane protein 1)
- GOLM1 (golgi membrane protein 1)
- CTNND1 (catenin delta 1)
- TMEM87A (transmembrane protein 87A)
- GFRA1 (GDNF family receptor alpha 1)
- GLG1 (golgi glycoprotein 1)
